fatty acid elongation, polyunsaturated fatty acid
Canis lupus familiaris, Gene Ontology annotations

Elongation of a fatty acid chain into which two or more C-C double bonds have been introduced.

Identifier: GO:0034626
Parent terms: is a fatty acid elongation, unsaturated fatty acid
Aspect: biological process
Evidence codes: IBA biological aspect of ancestor; IEA electronic annotation

Genes annotated directly (1):
- ELOVL6 (ELOVL fatty acid elongase 6): involved in, IEA

Genes annotated directly: involved in, IBA; IEA (6):
ELOVL1 ELOVL2 ELOVL4 ELOVL3 ELOVL5 ELOVL7
